Microspherophakia
Homo sapiens, Human Phenotype Ontology gene annotations

Microspherophakia is a rare congenital anomaly characterized by the abnormal spherical shape of the crystalline lens. It is characterized by an increased anteroposterior thickness of the lens associated with reduced equatorial diameter. The primary pathology lies in the development of zonules. The condition is often bilateral and is characterized by small, thick, and spherical lenses.

Identifier: HP:0030961
Parent terms: is a Aplasia/Hypoplasia of the lens; is a Spherophakia

Genes with this phenotype in their diseases (8):
- TRIM44 (TRIM family member 44): Isolated aniridia (ORPHA:250923, very rare)
- FOXC1 (forkhead box C1): Isolated aniridia (ORPHA:250923, very rare)
- LTBP2 (latent transforming growth factor beta binding protein 2): Weill-Marchesani syndrome (ORPHA:3449, very frequent); Weill-Marchesani syndrome 3 (OMIM:614819, 3/12); microspherophakia and/or megalocornea, with ectopia lentis and with or without secondary glaucoma (OMIM:251750, 5/5)
- ADAMTS17 (ADAM metallopeptidase with thrombospondin type 1 motif 17): Weill-Marchesani syndrome (ORPHA:3449, very frequent)
- ADAMTS10 (ADAM metallopeptidase with thrombospondin type 1 motif 10): Weill-Marchesani syndrome (ORPHA:3449, very frequent); Weill-Marchesani syndrome 1 (OMIM:277600, 6/6)
- FBN1 (fibrillin 1): Weill-Marchesani syndrome (ORPHA:3449, very frequent); Weill-Marchesani syndrome 2, dominant (OMIM:608328); Marfan syndrome (OMIM:154700, 2/53); 1 more
- RRAGC (Ras related GTP binding C): Long-Olsen-Distelmaier syndrome (OMIM:620609, 1/3)
- PAX6 (paired box 6): Isolated aniridia (ORPHA:250923, very rare)
